SETD5
Homo sapiens, miEAA, miRTarBase mature

microRNAs (128):
hsa-miR-32-5p, hsa-miR-664b-3p, hsa-miR-363-5p, hsa-miR-450a-1-3p, hsa-miR-423-3p, hsa-miR-525-5p, hsa-miR-4455, hsa-miR-4773, hsa-miR-5582-3p, hsa-miR-548v, hsa-miR-579-3p, hsa-miR-4742-5p, hsa-miR-646, hsa-miR-4277, hsa-miR-92b-3p, hsa-miR-4438, hsa-miR-4716-3p, hsa-miR-590-3p, hsa-miR-1278, hsa-let-7b-5p, hsa-miR-6828-5p, hsa-miR-6747-5p, hsa-miR-26b-5p, hsa-miR-3202, hsa-miR-448,
hsa-miR-3188, hsa-miR-3942-5p, hsa-miR-556-3p, hsa-miR-520a-5p, hsa-miR-6809-5p, hsa-miR-877-3p, hsa-miR-6515-5p, hsa-miR-584-3p, hsa-miR-30d-5p, hsa-miR-30a-5p, hsa-miR-135b-3p, hsa-miR-5698, hsa-miR-4510, hsa-miR-30c-2-3p, hsa-miR-570-3p, hsa-miR-3135a, hsa-miR-7151-3p, hsa-miR-6824-5p, hsa-miR-8065, hsa-miR-24-3p, hsa-miR-6745, hsa-miR-548c-3p, hsa-miR-92a-3p, hsa-miR-944, hsa-miR-510-3p,
hsa-miR-5196-5p, hsa-miR-6759-5p, hsa-miR-4483, hsa-miR-6793-5p, hsa-miR-1207-3p, hsa-miR-1234-3p, hsa-miR-4703-5p, hsa-miR-30b-5p, hsa-miR-580-3p, hsa-miR-3658, hsa-miR-374a-5p, hsa-miR-194-5p, hsa-miR-4278, hsa-miR-650, hsa-miR-1293, hsa-miR-126-5p, hsa-miR-6794-5p, hsa-miR-3152-3p, hsa-miR-589-3p, hsa-miR-3612, hsa-miR-140-3p, hsa-miR-6871-5p, hsa-miR-6870-5p, hsa-miR-1258, hsa-miR-4795-3p,
hsa-miR-6878-5p, hsa-miR-6507-5p, hsa-miR-6731-5p, hsa-miR-7111-5p, hsa-miR-6504-3p, hsa-miR-7107-5p, hsa-miR-2392, hsa-miR-4698, hsa-miR-8055, hsa-miR-1265, hsa-miR-3180-5p, hsa-miR-4723-5p, hsa-miR-758-5p, hsa-miR-6795-3p, hsa-miR-539-5p, hsa-miR-30c-5p, hsa-miR-6826-3p, hsa-miR-139-3p, hsa-miR-6758-3p, hsa-miR-8085, hsa-miR-6766-5p, hsa-miR-212-3p, hsa-miR-4671-5p, hsa-miR-4747-5p, hsa-miR-584-5p,
hsa-miR-6789-5p, hsa-miR-16-5p, hsa-miR-1827, hsa-miR-3121-5p, hsa-miR-30c-1-3p, hsa-miR-4437, hsa-miR-545-3p, hsa-miR-1252-5p, hsa-miR-30e-5p, hsa-miR-513a-3p, hsa-miR-1197, hsa-miR-2467-5p, hsa-miR-6756-5p, hsa-miR-4443, hsa-miR-3606-3p, hsa-miR-132-3p, hsa-miR-1253, hsa-miR-6748-5p, hsa-miR-513c-3p, hsa-miR-4436b-5p, hsa-miR-218-2-3p, hsa-miR-4674, hsa-miR-6887-3p, hsa-miR-8063, hsa-miR-6788-5p,
hsa-miR-6782-5p, hsa-miR-4533, hsa-miR-3179
